AWAL
Caenorhabditis elegans, Alliance of Genome Resources curated wild-type expression

Amphid wing cells, neurons having ciliated sheet-like sensory endings closely associated with amphid sheath

Identifier: WBbt:0003831
Parent terms: is a lateral ganglion left neuron; is a AWA; is a head neuron; part of amphid left sensillum

Genes expressed here (93):
- arr-1 (Beta-arrestin arr-1): (Nematoda Life Stage, in situ reporter) PMID:15878875
- arrd-4 (Arrestin C-terminal-like domain-containing protein): (Nematoda Life Stage, in situ reporter) PMID:33378642
- C33A12.4 (TFIP11): (Nematoda Life Stage, in situ reporter) PMID:15693946
- cank-26 (Cilia- and flagella-associated protein 157): (Nematoda Life Stage, in situ reporter) PMID:15693946
- ceh-1 (Homeobox protein ceh-1): (L4 larva Ce, in situ reporter) PMID:32814896
- ceh-100 (Homeobox domain-containing protein): (L4 larva Ce, expression assay) PMID:32814896
- ceh-21 (Homeobox protein ceh-21): (L4 larva Ce, in situ reporter) PMID:32814896
- ceh-23 (Homeobox protein ceh-23): (L4 larva Ce, expression assay) PMID:32814896
- ceh-30 (Homeobox protein ceh-30): (L4 larva Ce, in situ reporter) PMID:32814896
- ceh-36 (Homeobox protein ceh-36): (L4 larva Ce, in situ reporter) PMID:32814896
- ceh-37 (Homeobox domain-containing protein;Homeobox protein ceh-37): (L4 larva Ce, expression assay) PMID:32814896
- ceh-38 (Homeobox protein ceh-38;One cut domain family member): (L4 larva Ce, in situ reporter) PMID:32814896
- ceh-39 (Homeobox protein ceh-39): (L4 larva Ce, in situ reporter) PMID:32814896
- ceh-41 (Homeobox domain-containing protein): (L4 larva Ce, in situ reporter) PMID:32814896
- ceh-44 (Homeobox protein cut-like ceh-44): (L4 larva Ce, expression assay) PMID:32814896
- ceh-48 (One cut domain family member): (L4 larva Ce, in situ reporter) PMID:32814896
- ceh-54 (Homeobox domain-containing protein): (L4 larva Ce, in situ reporter) PMID:32814896
- ceh-58 (Homeobox domain-containing protein): (L4 larva Ce, expression assay) PMID:32814896
- ceh-74 (Homeobox domain-containing protein): (L4 larva Ce, in situ reporter) PMID:32814896
- ceh-79 (Homeobox domain-containing protein): (L4 larva Ce, in situ reporter) PMID:32814896
- ceh-82 (Homeobox domain-containing protein): (L4 larva Ce, in situ reporter) PMID:32814896
- ceh-88 (Homeobox domain-containing protein): (L4 larva Ce, in situ reporter) PMID:32814896
- ceh-89 (Homeodomain-only protein): (L4 larva Ce, expression assay) PMID:32814896
- clh-1 (CBS domain-containing protein): (Nematoda Life Stage, in situ reporter) PMID:33492228
- daf-2 (Insulin-like receptor subunit beta;Protein kinase domain-containing protein;receptor protein-tyrosine kinase): (Nematoda Life Stage, in situ reporter) PMID:24727120
- daf-25 (Dauer abnormal formation protein 25): (Nematoda Life Stage, in situ reporter) PMID:21124868
- dkf-2 (Serine/threonine-protein kinase dkf-2): (Nematoda Life Stage, in situ reporter) PMID:19671928
- dsc-1 (Homeobox protein dsc-1): (Nematoda Life Stage, in situ reporter) PMID:16236771
- dve-1 (Homeobox protein dve-1): (L4 larva Ce, in situ reporter) PMID:32814896
- efn-2 (Ephrin RBD domain-containing protein): (Nematoda Life Stage, in situ reporter) PMID:23979582
- egl-5 (Homeobox protein egl-5): (L4 larva Ce, in situ reporter) PMID:32814896
- flp-19 (WANQVRF-amide): (Nematoda Life Stage, in situ reporter) PMID:15236235
- gcy-2 (pseudo): (Nematoda Life Stage, in situ reporter) PMID:33378642; (Nematoda Life Stage, in situ reporter) PMID:16547101
- gpa-18 (G Protein, Alpha subunit): (Nematoda Life Stage, in situ reporter) PMID:33378642
- gpa-3 (Guanine nucleotide-binding protein alpha-3 subunit): (Nematoda Life Stage, immunohistochemistry) PMID:15342507
- gpa-5 (Guanine nucleotide-binding protein alpha-5 subunit): (Nematoda Life Stage, in situ reporter) PMID:10192394; (Nematoda Life Stage, immunohistochemistry) PMID:15342507
- gpa-6 (Guanine nucleotide-binding protein alpha-6 subunit): (Nematoda Life Stage, immunohistochemistry) PMID:15342507; (Nematoda Life Stage, in situ reporter) PMID:10192394; 2 more
- ins-1 (Insulin-like peptide INSL5): (Nematoda Life Stage, in situ reporter) PMID:17079685; (Nematoda Life Stage, in situ reporter) PMID:34165430; 1 more
- ins-4 (putative insulin-like peptide beta-type 1): (Nematoda Life Stage, in situ reporter) PMID:31676170
- K07C11.10 (BBSome-interacting protein 1): (Nematoda Life Stage, in situ reporter) PMID:15693946
- kin-29 (Serine/threonine-protein kinase kin-29): (Nematoda Life Stage, in situ reporter) PMID:11832225
- lgc-41 (Ligand-Gated ion Channel): (Nematoda Life Stage, in situ reporter) PMID:36413500
- lin-11 (Protein lin-11): (Nematoda Life Stage, in situ reporter) PMID:11546744
- lin-29 (C2H2-type domain-containing protein;Zinc finger transcription factor lin-29): (L4 larva Ce, expression assay) PMID:30599092; (adult Ce, expression assay) PMID:30599092
- lin-41 (Protein lin-41): (Nematoda Life Stage, expression assay) PMID:35622497
- mir-124 (ncRNA): (Nematoda Life Stage, in situ reporter) PMID:20176573
- ncs-1 (Neuronal calcium sensor 1): (Nematoda Life Stage, in situ reporter) PMID:11343658
- nlp-2 (Neuropeptide-Like Protein): (Nematoda Life Stage, in situ reporter) PMID:32555288
- nphp-1 (Nephrocystin-1-like protein): (Nematoda Life Stage, in situ reporter) PMID:15693946
- npr-5 (G-protein coupled receptors family 1 profile domain-containing protein): (Nematoda Life Stage, in situ reporter) PMID:19356718
- nsy-7 (Transcription factor nsy-7): (L4 larva Ce, in situ reporter) PMID:32814896
- ocr-1 (ANK_REP_REGION domain-containing protein;Ion transport domain-containing protein): (Nematoda Life Stage, in situ reporter) PMID:12160748; (Nematoda Life Stage, in situ reporter) PMID:33378642
- ocr-2 (Ion transport domain-containing protein): (Nematoda Life Stage, in situ reporter) PMID:33378642; (Nematoda Life Stage, in situ reporter) PMID:15673683; 1 more
- odr-10 (Serpentine receptor class r-10): (Nematoda Life Stage, in situ reporter) PMID:8601313; (Nematoda Life Stage, in situ reporter) PMID:15723796; 4 more
- odr-3 (Guanine nucleotide-binding protein alpha-17 subunit): (Nematoda Life Stage, immunohistochemistry) PMID:9459442; (Nematoda Life Stage, immunohistochemistry) PMID:15342507; 2 more
- odr-4 (Odorant response abnormal protein 4): (Nematoda Life Stage, in situ reporter) PMID:24603482; (Nematoda Life Stage, in situ reporter) PMID:9590179
- odr-7 (Nuclear hormone receptor family member odr-7): (Nematoda Life Stage, in situ reporter) PMID:8001144
- odr-8 (Ufm1-specific protease): (Nematoda Life Stage, in situ reporter) PMID:24603482
- oig-8 (Ig-like domain-containing protein): (Nematoda Life Stage, in situ reporter) PMID:28578929
- osm-6 (Intraflagellar transport protein 52 C-terminal domain-containing protein): (Nematoda Life Stage, in situ reporter) PMID:9475731
- osm-9 (Ion transport domain-containing protein): (Nematoda Life Stage, in situ reporter) PMID:33378642; (Nematoda Life Stage, in situ reporter) PMID:9334401
- pgp-2 (ABC-type xenobiotic transporter): (Nematoda Life Stage, in situ reporter) PMID:16243293; (Nematoda Life Stage, in situ reporter) PMID:34165430
- pkc-1 (Protein kinase C;Protein kinase C-like 1B): (Nematoda Life Stage, in situ reporter) PMID:15920475
- pnc-1 (nicotinamidase): (Nematoda Life Stage, in situ reporter) PMID:24753121
- pros-1 (Homeobox protein prospero homolog 1): (L4 larva Ce, in situ reporter) PMID:32814896
- spin-3 (Major facilitator superfamily (MFS) profile domain-containing protein): (Nematoda Life Stage, in situ reporter) PMID:28108553
- sra-13 (Serpentine receptor class alpha-13): (Nematoda Life Stage, in situ reporter) PMID:12736202
- sra-17 (Serpentine receptor class alpha-17): (Nematoda Life Stage, in situ reporter) PMID:24782565
- srab-13 (Serpentine Receptor, class AB (Class A-like)): (Nematoda Life Stage, in situ reporter) PMID:30792215; (Nematoda Life Stage, in situ reporter) PMID:29293491
- srab-7 (G protein-coupled receptor;Serpentine Receptor, class AB (Class A-like)): (Nematoda Life Stage, in situ reporter) PMID:29293491
- srab-9 (Serpentine Receptor, class AB (Class A-like)): (Nematoda Life Stage, in situ reporter) PMID:29293491; (Nematoda Life Stage, in situ reporter) PMID:15618405
- srd-1 (Serpentine receptor class delta-1): (Nematoda Life Stage, in situ reporter) PMID:30792215
- srh-74 (Serpentine Receptor, class H): (Nematoda Life Stage, in situ reporter) PMID:28108553
- srj-21 (Serpentine Receptor, class J): (Nematoda Life Stage, in situ reporter) PMID:29293491
- srj-22 (Serpentine Receptor, class J): (Nematoda Life Stage, in situ reporter) PMID:29293491
- srt-12 (G protein-coupled receptor;Serpentine Receptor, class T): (Nematoda Life Stage, in situ reporter) PMID:30792215
- srt-7 (Serpentine Receptor, class T): (Nematoda Life Stage, in situ reporter) PMID:30792215; (Nematoda Life Stage, in situ reporter) PMID:29293491
- srv-34 (G-protein coupled receptors family 1 profile domain-containing protein): (Nematoda Life Stage, in situ reporter) PMID:29293491
- srx-47 (G-protein coupled receptors family 1 profile domain-containing protein): (Nematoda Life Stage, in situ reporter) PMID:24782565
- srx-76 (7TM GPCR serpentine receptor class x (Srx) domain-containing protein): (Nematoda Life Stage, in situ reporter) PMID:30792215
- str-116 (Serpentine receptor class r-10): (Nematoda Life Stage, in situ reporter) PMID:30792215
- str-164 (Serpentine receptor class r-10): (Nematoda Life Stage, in situ reporter) PMID:30792215
- str-260 (Serpentine receptor class r-10;Seven TM Receptor): (Nematoda Life Stage, in situ reporter) PMID:30792215
- str-261 (Serpentine receptor class r-10): (Nematoda Life Stage, in situ reporter) PMID:29293491
- str-44 (Seven TM Receptor): (Nematoda Life Stage, in situ reporter) PMID:30792215
- tax-6 (Serine/threonine-protein phosphatase 2B catalytic subunit): (Nematoda Life Stage, in situ reporter) PMID:11879652
- tba-9 (Tubulin alpha chain): (Nematoda Life Stage, in situ reporter) PMID:20421600
- tbb-4 (Tubulin beta-4 chain): (Nematoda Life Stage, in situ reporter) PMID:20421600
- tra-1 (Sex-determining transformer protein 1): (L3 larva Ce, expression assay) PMID:32707065
- trpa-1 (Ion transport domain-containing protein;Transient receptor potential cation channel subfamily A member 1 homolog): (Nematoda Life Stage, in situ reporter) PMID:17450139
- tsp-6 (Tetraspanin): (Nematoda Life Stage, in situ reporter) PMID:35334227
- Y55D5A.1 (Mediator complex subunit 8): (Nematoda Life Stage, in situ reporter) PMID:15693946
- zag-1 (Zinc finger E-box-binding homeobox protein zag-1): (L4 larva Ce, in situ reporter) PMID:32814896
